Gene list: FTL
Species: Homo sapiens
Database: Harmonizome dataset Pathway Commons Protein-Protein Interactions
Description: ferritin, light polypeptide. This gene encodes the light subunit of the ferritin protein. Ferritin is the major intracellular iron storage protein in prokaryotes and eukaryotes. It is composed of 24 subunits of the heavy and light ferritin chains. Variation in ferritin subunit composition may affect the rates of iron uptake and release in different tissues. A major function of ferritin is the storage of iron in a soluble and nontoxic state. Defects in this light chain ferritin gene are associated with several neurodegenerative diseases and hyperferritinemia-cataract syndrome. This gene has multiple pseudogenes. [provided by RefSeq, Jul 2008] (NCBI Entrez Gene Database, 2512)
Link: http://www.ncbi.nlm.nih.gov/gene/2512
Set type: interacting protein
Association: protein-protein associations from low-throughput or high-throughput protein-protein interaction data
Measurement: association by data aggregation

Genes (40):
AURKA, CEP250, CEP57, CERT1, CLEC4G, EIF4G1, FTH1, GADD45A, GRB2, HNF4A, HSPD1, HTT, IGDCC3, IGSF8, KNG1, MAP3K12, MPHOSPH6, MYOC, NAMPT, PACSIN2, PALS2, PIK3CA, POLR2D, PPP1CC, PSENEN,
PTN, RAP2A, SMAD9, SPINK7, TAF10, TOX4, TSG101, UBC, UBE2DNL, UCHL5, VAMP2, VAMP7, VAMP8, VKORC1, ZDHHC17
